Transcription factor: IKZF1 (IKAROS family zinc finger 1)
Species: Homo sapiens
Database: ChEA3 tissue library, retina
Content: genes co-expressed with the factor in samples of this tissue

Co-expressed genes (300):
FMO6P, MTND2P17, PGA3, RP11-323K10.1, LGALS17A, AC090960.1, ALG3P1, ZNF861P, RP11-355I22.8, GSTA10P, GZMH, RP11-79J24.1, TRAV3, LL22NC03-84E4.8, MTCYBP19, CYP2G2P, FCGR3B, DCAF4L2, IGHV3OR16-15, MYO1A, RP5-1033H2.1, BIN2, OR7E136P, RP11-326I11.1, RP11-925D8.3,
AL360294.1, CYP8B1, CEACAM18, KRT90P, MAS1L, CD300LG, RBMY1A3P, KIR3DL3, RP11-294C11.10, RP11-38O23.4, FCGR1BP, TLK1P1, RP11-536P16.3, USP17L6P, OR9H1, IL10RA, SLFN14, FCAMR, SLC26A9, MTND4P11, LRRK1, CLEC4M, OR9G9, MMP8, OR2H4P,
GSTA3, MTND5P18, PRSS3P3, DEFA9P, CR2, SLC12A1, CLNK, RP1-209B9.2, RP1-130G2.1, OR7E39P, RP4-736I12.1, RP4-809F18.1, ATP8B5P, RP11-375A20.1, SSX5, MTND6P25, RP11-313I2.10, BNIP3P7, SERPINA12, WDFY4, OFD1P10Y, LYZL2, BSND, AC004022.8, RASGRP4,
KLKP1, MTCO3P11, CAPN11, CD38, MTND5P41, MTATP6P2, RP11-134E15.1, PRAMEF27, CD3D, COL11A2P1, MROH3P, HNRNPH1P1, RP11-321E2.2, CHIT1, MTCO3P41, IGHV3-41, BTK, TUBB4BP4, RP11-575G13.3, RP11-216M21.9, OR6C69P, AC103563.2, RP11-1277H1.3, PRB1, MTCYBP24,
CD300E, OR4K15, TSPY8, CFAP57, CCL3L3, RP11-609L3.2, MTCO1P6, OR6K5P, MTATP6P11, GAPDHP52, PLA2G4E, AQP7, OR2U2P, HSD3B2, RP11-597G23.1, MTATP6P3, OR2T1, ADGRD2, HAO1, RP11-417J1.3, RP4-775C13.2, GPATCH11P1, MTND4P18, TRIM54, MTCO1P45,
FAM197Y3, CXCR2, GARIN2, CXorf65, HPSE2, RP11-72K17.2, APLNR, TPTE, CCR3, ATP6V0E1P4, CSF3R, OR10R1P, RP11-736K12.1, RP11-118E9.1, OR5D13, CFAP53P1, RP11-665E10.5, POU2F3, RP11-846F4.14, TREML1, AC114783.1, RP11-474O21.2, ZSCAN5C, MTND4P14, ART2BP,
ARMC3, RP11-10F11.2, OR5H6, RP11-529A4.16, PROK2, RP11-144M17.1, RPS27P18, KCTD9P3, RP11-20E23.1, RP11-557C9.1, TGM7, FGD2, CCL26, KIR3DL1, RP3-369A17.2, MTCYBP1, CD48, OR2H2, TMEM154, OR8B4, CTB-134H23.2, CD1C, RPL5P21, MTND4P29, PLB1,
SH2D6, HNRNPA3P16, PGC, OR8S1, OR8G2P, MTND4LP20, OR2R1P, AC092601.1, JCHAINP1, SDR42E1, IL20, SLC22A2, MTND1P31, RP11-536C10.2, IRF5P1, TRBV15, AC114814.2, CYP4F22, CR1, AF254982.2, OR5E1P, MTND4P9, MTND5P1, RP11-44K6.5, MTCO3P9,
MTND6P9, SNX20, LY9, MTND5P30, INSL4, RP11-427E4.1, VNN1, TLL2, CYP4A27P, KCNK18, ZBTB3, LRRC4, MTCYBP20, KRTAP15-1, OR7E1P, MTND6P11, RP11-1396O13.14, RP11-270B14.1, MTCO1P23, DBIL5P2, TSHR, CIITA, SIDT1, ABCG8, RP11-193H5.8,
RPS3AP50, PTAFR, MAS1, TAAR5, AIRE, TRIM53AP, AGBL4, HTR3C, OR7C2, KIR3DL2, XXBAC-BPG299F13.16, MTND5P6, SLC25A53, MTND4LP30, ALOX12P2, GOLGA8DP, TMPRSS2, RIPK3, GJA5, TSPY12P, LILRA1, MTCO1P46, TMEM207, RP11-227H4.1, RP11-618I10.2,
FBXW10, KPLCE, CEACAM1, BRDT, ITGAX, RP11-68L18.2, CSF2RA, REDIC1, C13orf42, ZDHHC14, MTATP6P18, MTND5P23, CATSPERG, SACK1F, HTR5BP, OR2J1, SPDYE4, OR1D2, ENSAP3, AOX3P, GAPT, FAM197Y9, SLAMF1, ZSWIM5P3, CDC27P2,
RPL23AP73, RP11-93M12.1, RSU1P2, SIGLEC5, SNRPD2P2, RP11-6L6.2, DEFB127, NLRP13, HNRNPCL3, RP11-567M21.3, AKR1C7P, ASS1P4, GOLGA8UP, PCSK5, CDY7P, SEPHS1P1, USP9YP3, CATSPER2, UBE2U, AC130464.1, ART4, TMEM106A, SYTL1, SULT1C2P2, RP11-686D22.10
